# Temozolomide

Organism: Homo sapiens
Source: Enrichr library MAGMA Drugs and Diseases
Set type: genes mapped to variants associated with a trait
Resource: https://github.com/nybell/drugsets/tree/main/DATA/GENESETS

Genes (20):
MYC H2AX MGMT EGFR PTEN ATRX PRL MSH6 TP53 ATM CSF2 BRCA1 ABCB1 ATR BRCA2 NOTCH1 STAG2 HDAC4 SLFN11 IDH1
